Organism: Homo sapiens
Source: Harmonizome dataset CTD Gene-Chemical Interactions
Set type: chemical
Association: gene-chemical associations by manual literature curation
Measurement: association by literature curation

Genes (17):
ABCB1, CCND1, CDK2, CYP19A1, CYP3A4, FOSL1, GSTP1, IYD, JUN, ORM1, PHEX, TP53, TRH, TSHB, UGT1A6, UGT2B7, VEGFA

Gene list: Erythrosine
Link: http://ctdbase.org/detail.go?type=chem&acc=D004923
